Gene set: GOBP_ENAMEL_MINERALIZATION
Species: Mus musculus
Database: MSigDB 2026.2.Mm, GO biological process
Description: enamel mineralization
Exact source: GO:0070166

Members (24):
Adgrf2 Amelx Amtn Cftr Cnnm4 Dicer1 Dmp1 Dspp Enam Fam20a Fam20c Foxo1 Itgb6 Klk4 Msx2 Nectin1 Odaph Ppara Rogdi Slc4a2 Stim1 Tbx1 Tcirg1 Wdr72
